# Erosion of oral mucosa

Organism: Homo sapiens
Source: Human Phenotype Ontology gene annotations

Loss of the superficial layer of the oral mucosa usually resulting in a shallow or crusted lesion.

Genes with this phenotype in their diseases (8):
- KRT14 (keratin 14): Localized epidermolysis bullosa simplex (ORPHA:79400, occasional)
- DSG3 (desmoglein 3): blistering, acantholytic, of oral and laryngeal mucosa (OMIM:619226, 1/1)
- COL7A1 (collagen type VII alpha 1 chain): Autosomal recessive generalized dystrophic epidermolysis bullosa, severe form (ORPHA:79408, frequent); Autosomal dominant generalized dystrophic epidermolysis bullosa (ORPHA:231568, occasional)
- LAMB3 (laminin subunit beta 3): Severe generalized junctional epidermolysis bullosa (ORPHA:79404, frequent)
- LAMC2 (laminin subunit gamma 2): Severe generalized junctional epidermolysis bullosa (ORPHA:79404, frequent)
- KRT5 (keratin 5): Localized epidermolysis bullosa simplex (ORPHA:79400, occasional)
- LAMA3 (laminin subunit alpha 3): Severe generalized junctional epidermolysis bullosa (ORPHA:79404, frequent)
- MMP1 (matrix metallopeptidase 1): Autosomal recessive generalized dystrophic epidermolysis bullosa, severe form (ORPHA:79408, frequent)

Further genes annotated to more specific terms (105):
IL7R HLA-DQB1 GFI1 KLRC4 IL17RC SEC61A1 IL21 RIN2 SBDS CD27 SAT1 ZAP70 RIPK1 TNFSF4 G6PC3 RNF125 CARMIL2 ETS1 DOCK11 ITGAM PTPN22 STK4 EFL1 SPP1 IL12A
ADA2 HLA-B HLA-DRB1 PDCD1 SLC37A4 WDR1 IL10 NOD2 CTLA4 MEFV CLPB DNASE1 BANK1 NRAS NCF4 TNIP1 C1QB FASLG FCGR2A MALT1 IL10RA NLRP3 ELANE HLA-DQA1 PRKDC
SASH3 CD40LG ORAI1 CCR1 SYK CYBC1 TCIRG1 FAS CR2 TAFAZZIN UBE2L3 MAP2K1 IL6 RORC IGHG1 PXK SRP19 IKZF2 DNAJC21 CAT MECP2 TLR7 IRAK1 C4B RELA
KIAA0319L TOP2B CEBPE TNFAIP3 C4A TICAM1 BLK SLC46A1 RNU2-2 TLR8 JAZF1 SLC19A1 ERAP1 IFNGR1 HYOU1 TLR4 NLRP12 TREX1 ELF4 FCGR2B IRF5 MVK UBAC2 IL12A-AS1 FCGR3B
DCLRE1C IL23R LYN CASP10 STAT4

Identifier: HP:0031446
Parent terms: is a Abnormal oral mucosa morphology
Child terms with annotated genes: Oral ulcer (76); Recurrent aphthous stomatitis (49); Aphthous ulcer (9)
